Oral mucosal blisters
Homo sapiens, Human Phenotype Ontology gene annotations

Blisters arising in the mouth.

Identifier: HP:0200097
Synonyms: Blebs of oral mucosa; Blisters of mouth; Bullae of oral mucosa; Oral blistering
Parent terms: is a Abnormal oral mucosa morphology; is a Blistering by anatomical location

Genes with this phenotype in their diseases (14):
- MMP1 (matrix metallopeptidase 1): Autosomal recessive generalized dystrophic epidermolysis bullosa, severe form (ORPHA:79408, very frequent)
- LAMA3 (laminin subunit alpha 3): Intermediate generalized junctional epidermolysis bullosa (ORPHA:79402, very frequent); epidermolysis bullosa, junctional 2B, severe (OMIM:619784, 2/2); epidermolysis bullosa, junctional 2A, intermediate (OMIM:619783, 1/2); 1 more
- ITGB4 (integrin subunit beta 4): junctional epidermolysis bullosa with pyloric atresia (OMIM:226730, 1/1); Epidermolysis bullosa simplex with pyloric atresia (ORPHA:158684, frequent); Intermediate generalized junctional epidermolysis bullosa (ORPHA:79402, very frequent); 1 more
- COL7A1 (collagen type VII alpha 1 chain): epidermolysis bullosa with congenital localized absence of skin and deformity of nails (OMIM:132000); Autosomal recessive generalized dystrophic epidermolysis bullosa, severe form (ORPHA:79408, very frequent); Recessive dystrophic epidermolysis bullosa inversa (ORPHA:79409, frequent); 4 more
- COL17A1 (collagen type XVII alpha 1 chain): junctional epidermolysis bullosa, non-Herlitz type (OMIM:226650); Intermediate generalized junctional epidermolysis bullosa (ORPHA:79402, very frequent); Late-onset junctional epidermolysis bullosa (ORPHA:79406, occasional)
- PLEC (plectin): junctional epidermolysis bullosa with pyloric atresia (OMIM:226730, 1/1); Epidermolysis bullosa simplex with pyloric atresia (ORPHA:158684, frequent)
- LAMC2 (laminin subunit gamma 2): Intermediate generalized junctional epidermolysis bullosa (ORPHA:79402, very frequent); epidermolysis bullosa, junctional 3B, severe (OMIM:619786, 1/1)
- DSG3 (desmoglein 3): blistering, acantholytic, of oral and laryngeal mucosa (OMIM:619226, 1/1)
- HLA-DRB1 (major histocompatibility complex, class II, DR beta 1): Bullous pemphigoid (ORPHA:703, occasional)
- LAMB3 (laminin subunit beta 3): junctional epidermolysis bullosa, non-Herlitz type (OMIM:226650); Intermediate generalized junctional epidermolysis bullosa (ORPHA:79402, very frequent)
- HLA-DQB1 (major histocompatibility complex, class II, DQ beta 1): Bullous pemphigoid (ORPHA:703, occasional)
- ITGA6 (integrin subunit alpha 6): junctional epidermolysis bullosa with pyloric atresia (OMIM:226730, 1/1); epidermolysis bullosa, junctional 6, with pyloric atresia (OMIM:619817, 1/1); Junctional epidermolysis bullosa with pyloric atresia (ORPHA:79403, very frequent)
- KRT5 (keratin 5): Autosomal recessive generalized epidermolysis bullosa simplex (ORPHA:89838, frequent); Generalized Severe Epidermolysis Bullosa Simplex 2A (OMIM:619555, 14/14); epidermolysis bullosa simplex 2d, generalized, intermediate or severe, autosomal recessive (OMIM:619599, 3/3); 6 more
- KRT14 (keratin 14): Autosomal recessive generalized epidermolysis bullosa simplex (ORPHA:89838, frequent); epidermolysis bullosa simplex 1A, generalized severe (OMIM:131760, 1/1); Localized epidermolysis bullosa simplex (ORPHA:79400, very rare); 3 more

Genes in whose patients this phenotype was looked for and not seen (2):
- KRT14 : epidermolysis bullosa simplex 1D, generalized, intermediate or severe, autosomal recessive (OMIM:601001, 0/2); epidermolysis bullosa simplex 1B, generalized intermediate (OMIM:131900, 0/5)
- LAMC2 : epidermolysis bullosa, junctional 3A, intermediate (OMIM:619785, 0/1)
